Organism: Dictyostelium discoideum
Source: Gene Ontology annotations
Aspect: biological process
Evidence codes: IEA electronic annotation

Genes annotated directly (2):
- vps22 (EAP30 family protein): involved in, IEA
- vps25 (vacuolar protein sorting 25): involved in, IEA

Further genes annotated to more specific terms (14):
- alxA (ALG-2 interacting protein X)
- DG1039 (MPN/PAD-1 domain-containing protein)
- prpf4B (DYRK family protein kinase)
- tom1 (GAT domain-containing protein)
- vps20 (SNF7 family protein)
- vps24 (SNF7 family protein)
- vps28 (vacuolar protein sorting 28 family protein)
- vps2A (SNF7 family protein)
- vps2B (SNF7 family protein)
- vps32 (SNF7 family protein)
- vps36 (vacuolar protein sorting 36)
- vps46 (SNF7 family protein)
- vps60 (SNF7 family protein)
- vta1 (hypothetical protein)

GO term: multivesicular body sorting pathway
A vesicle-mediated transport process in which transmembrane proteins are ubiquitylated to facilitate their entry into luminal vesicles of multivesicular bodies (MVBs); upon subsequent fusion of MVBs with lysosomes or vacuoles, the cargo proteins are degraded.
Identifier: GO:0071985
Parent terms: is a vesicle-mediated transport
Child terms with annotated genes: endosome transport via multivesicular body sorting pathway (16)
